Set: dauer constitutive WBPhenotype:0000012
Species: Caenorhabditis elegans
Database: WormEnrichr library Phenotypes WormBase 2018
Set type: genes associated with a phenotype

Genes (130):
aak-2 abu-1 abu-14 abu-15 abu-6 abu-7 abu-8 age-1 akt-1 akt-2 ant-1.1 appg-1 aqp-2 arf-1 atp-2 brp-1 C05D2.11 C08A9.3 C10C5.4 C39D10.7 C47E8.11 ccb-1 cdh-12 clc-1 col-119
col-121 col-19 cpr-1 cpt-5 cri-3 ctsa-1.2 cut-6 cyp-35A3 daf-1 daf-11 daf-12 daf-14 daf-15 daf-16 daf-18 daf-19 daf-2 daf-25 daf-28 daf-4 daf-41 daf-5 daf-7 daf-8 daf-9
dao-5 dct-14 dct-17 dct-5 E02C12.8 eak-3 ech-2 edc-3 eef-2 F30H5.3 F35E12.10 F35E12.9 F44D12.8 F45D3.4 F47B8.3 F47B8.4 F52E1.5 F59B1.2 fat-1 fath-1 fem-2 hpo-15 hsf-1 hsp-90 K08D10.18
kel-8 kin-29 lap-1 lbp-6 let-277 let-298 lys-1 lys-8 mars-1 metl-13 mig-6 mrps-35 pdk-1 pgph-1 pgph-2 pgph-3 pptr-1 pptr-2 pqn-13 pqn-2 pqn-71 pqn-74 ptp-2 rle-1 rop-1
rpl-24 rps-3 rsa-1 scrm-1 scrm-6 sgt-1 skr-8 skr-9 sld-5 sma-20 snfc-5 sod-2 sod-3 srh-100 sur-6 swsn-1 T22D1.5 tatn-1 tax-4 ufm-1 unc-31 unc-43 unc-52 unc-84 W03G1.5
xpa-1 Y38C1AA.6 Y39B6A.1 Y69H2.3 ZK896.5
